Set: Decreased Circulating VLDL Triglyceride Level MP:0003976
Species: Mus musculus
Database: Enrichr library MGI Mammalian Phenotype Level 4 2024
Set type: genes associated with a phenotype
Resource: http://www.informatics.jax.org/

Genes (14):
Sirt7, Gpam, CTAGE1, Agrp, Ilrun, Hif1an, Apoe, Pnpla2, Sik3, Bmal1, Ces1g, Tm6sf2, Foxo1, Apoa4
